Organism: Homo sapiens
Source: Enrichr library DisGeNET
Set type: genes associated with a disease
Resource: https://www.disgenet.org

Genes (9):
TNNT2, TNNI3, MYLK2, MYH7, CAV3, MYL2, TPM1, MYBPC3, MYH6

Gene list: Idiopathic hypertrophic subaortic stenosis
